GO term: negative regulation of dendritic cell apoptotic process
Species: Canis lupus familiaris
Database: Gene Ontology annotations
Description: Any process that stops, prevents or reduces the frequency, rate or extent of dendritic cell apoptotic process.
Identifier: GO:2000669
Parent terms: is a negative regulation of leukocyte apoptotic process; is a regulation of dendritic cell apoptotic process
Regulates: negatively regulates dendritic cell apoptotic process
Aspect: biological process
Evidence codes: IEA electronic annotation

Genes annotated directly: involved in, IEA (4):
- CCL19 (C-C motif chemokine ligand 19)
- GAS6 (growth arrest specific 6)
- CXCL12 (C-X-C motif chemokine ligand 12)
- CCL21 (C-C motif chemokine ligand 21)
